Organism: Drosophila melanogaster
Source: Alliance of Genome Resources curated wild-type expression

Genes expressed here (8):
- Eaat1 (Excitatory amino acid transporter 1): (embryonic stage 11, in situ reporter) PMID:18296030; (embryonic stage 15, in situ reporter) PMID:18296030; 5 more
- eEF1alpha1 (eukaryotic translation elongation factor 1 alpha 1): (embryonic stage 15, in situ reporter) PMID:18296030; (embryonic stage 14, in situ reporter) PMID:18296030; 1 more
- fabp (fatty acid binding protein): (embryonic stage 11, RNA in situ) PMID:18296030; (embryonic stage 13, RNA in situ) PMID:18296030; 5 more
- Nagk (N-acetylglucosamine kinase): (embryonic stage 11, RNA in situ) PMID:18296030; (embryonic stage 14, RNA in situ) PMID:18296030; 5 more
- naz (nazgul): (embryonic stage 16, in situ reporter) PMID:20980602; (embryonic stage 15, in situ reporter) PMID:20980602; 1 more
- Nep4 (Neprilysin 4): (embryonic stage 16, RNA in situ) PMID:18296030; (embryonic stage 17, immunohistochemistry) PMID:19880729; 2 more
- nrv2 (nervana 2): (embryonic stage 16, in situ reporter) PMID:18296030
- zyd (zydeco): (embryonic stage 15, RNA in situ) PMID:18296030; (embryonic stage 13, RNA in situ) PMID:18296030; 2 more

Structure: lateral cell body glial cell
Lateral-most of the cell body glial cells, located in the lateral cell body rind region of the embryonic/larval ventral nerve cord. It develops from neuroblast NB7-4 (Beckervordersandforth et al., 2008).
Identifier: FBbt:00001302
Synonyms: L-CBG; lateral CBG; lateral cortex glial cell; lateral cortex-associated glial cell
Parent terms: is a ectodermal derivative; is a larval VNC cell body glial cell
